QUINACRINE DIHYDROCHLORIDE TTD 00010450
Homo sapiens, Enrichr library DSigDB

Set type: genes related to a drug: targets, kinase assay hits, perturbation signatures and literature links
Resource: http://tanlab.ucdenver.edu/DSigDB/DSigDBv1.0/

Genes (14):
- ALOX5 (arachidonate 5-lipoxygenase)
- APEX1 (apurinic/apyrimidinic endodeoxyribonuclease 1)
- CYP3A4 (cytochrome P450 family 3 subfamily A member 4)
- EHMT2 (euchromatic histone lysine methyltransferase 2)
- HBB (hemoglobin subunit beta)
- KCNH2 (potassium voltage-gated channel subfamily H member 2)
- NPSR1 (neuropeptide S receptor 1)
- POLB (DNA polymerase beta)
- POLI (DNA polymerase iota)
- POLK (DNA polymerase kappa)
- RECQL (RecQ like helicase)
- TDP1 (tyrosyl-DNA phosphodiesterase 1)
- TP53 (tumor protein p53)
- USP1 (ubiquitin specific peptidase 1)
